GO term: neuron-neuron synaptic transmission
Species: Mus musculus
Database: Gene Ontology annotations
Description: The process of synaptic transmission from a neuron to another neuron across a synapse.
Identifier: GO:0007270
Parent terms: is a chemical synaptic transmission
Aspect: biological process
Evidence codes: IBA biological aspect of ancestor; IGI genetic interaction; IMP mutant phenotype

Genes annotated directly (11):
- Vdac1 (voltage-dependent anion channel 1): acts upstream of or within, IMP PMID:11907043
- Kif1b (kinesin family member 1B): involved in, IMP PMID:11389829
- Drd2 (dopamine receptor D2): acts upstream of or within, IMP PMID:12084937
- Tmod2 (tropomodulin 2): acts upstream of or within, IMP PMID:12799133
- Cacna1a (calcium channel, voltage-dependent, P/Q type, alpha 1A subunit): acts upstream of or within, IMP PMID:16540584
- Camk4 (calcium/calmodulin-dependent protein kinase IV): acts upstream of or within, IMP PMID:10964952
- Arid1b (AT-rich interaction domain 1B): acts upstream of or within, IMP PMID:26937011
- Pnoc (prepronociceptin): involved in, IGI with Nipsnap1 (part of sensory perception of pain) PMID:22311985; IBA
- Pten (phosphatase and tensin homolog): involved in, IMP PMID:18082964; IMP (occurs in cerebellar cortex; occurs in cerebellum; occurs in corpus callosum) PMID:18082964
- Vdac3 (voltage-dependent anion channel 3): acts upstream of or within, IMP PMID:11907043
- Oprl1 (opioid receptor-like 1): involved in, IGI with Pnoc (part of sensory perception of pain; occurs in spinal cord) PMID:19448152
